Organism: Saccharomyces cerevisiae S288C
Source: Gene Ontology annotations
Aspect: biological process
Evidence codes: IMP mutant phenotype; NAS non-traceable author statement

Genes annotated directly (7):
- AIR1 (TRAMP complex RNA-binding subunit): involved in, NAS PMID:32561742
- AIR2 (TRAMP complex RNA-binding subunit): involved in, NAS PMID:32561742
- UTP18 (Utp18p): involved in, IMP PMID:26317469
- HUL4 (putative E3 ubiquitin-protein ligase HUL4): involved in, NAS PMID:32561742
- MTR4 (ATP-dependent RNA helicase MTR4): involved in, IMP PMID:26317469; NAS PMID:32561742
- TRF5 (non-canonical poly(A) polymerase TRF5): involved in, NAS PMID:32561742
- PAP2 (non-canonical poly(A) polymerase PAP2): involved in, NAS PMID:32561742

Complexes and other annotated entities (3):
- TRAMP complex variant 4-1: involved in, NAS PMID:32561742
- TRAMP complex variant 4-2: involved in, NAS PMID:32561742
- TRAMP complex variant 5-1: involved in, NAS PMID:32561742

GO term: RNA fragment catabolic process
The chemical reactions and pathways resulting in the breakdown of a fragment of RNA, such as excised introns or sequences removed from ribosomal RNA during processing.
Identifier: GO:0000292
Synonyms: RNA fragment breakdown; RNA fragment catabolism; RNA fragment degradation
Parent terms: is a RNA catabolic process
